Organism: Homo sapiens
Source: ChEA3 tissue library, skin
Content: genes co-expressed with the factor in samples of this tissue

Co-expressed genes (300):
INTS1, SMG5, NEURL4, SBF1, CCAR2, GCN1, GTF3C1, USP19, PLCG1, UPF1, PHRF1, KDM5C, FBXL19, TAOK2, GTPBP1, RPTOR, NOP9, BLTP2, ATXN7L3, ACIN1, SMARCA4, AKAP8L, USP20, STRN4, CHD4,
SYMPK, ZNF687, LEMD2, ZNF316, KLC1, DGKZ, ATP13A1, DNM2, FZR1, PCNX3, KLHL25, ANAPC2, SCRIB, LSM14B, SIN3B, SEPTIN9, LLGL1, BAHD1, SND1, MTA2, BAG6, AMBRA1, PPP6R1, STARD3, CTDP1,
DDB1, AKT2, TAF6L, CIC, DHX34, HMGXB3, GAK, CAPN15, RABL6, ARMC5, NUMA1, MAPK8IP3, PPP1R12C, RNF40, USP5, TBC1D9B, KMT2B, PRRC2A, REXO1, NDOR1, NPHP4, INO80E, MTA1, SH3BP5L, HGS,
DDX54, SPTAN1, DCAF15, TRIM28, PSMD3, LZTS2, BRF1, LRRC45, HIRA, WDR6, U2AF2, RTEL1, TRAPPC10, DHX38, PPP1R9B, NUTM2A, SNRNP70, DHX37, MTOR, ZNF653, RALY, MPRIP, GRK6, ARFGAP1, DHX30,
URB1, TRRAP, RAI1, CHD8, TMEM259, NELFB, PKD1P1, MADD, ZC3H7B, NACC1, ZNF592, CDC42BPB, SENP3, HSF1, PIEZO1, SCAP, OGDH, KATNIP, EIF4G1, IFT140, STK11, CMTR1, PLXNB2, SLC26A1, SKIC2,
UBN1, TRAPPC9, MOGS, DNAJC5, PPP6R2, DGCR2, EXOC7, PTPRS, UBR4, SCAF1, ARAP1, INPPL1, MCM3AP, FBF1, PTBP1, VCP, SPATA25, CSNK1G2, PFKL, SNRNP200, UBTF, FAAP100, PKD1P6, RHOT2, FKBP8,
GRK2, RANGAP1, CLUH, SNAPC4, AXIN1, ZNF8-ERVK3-1, TNRC18, CASKIN2, VARS1, HUWE1, SUPT6H, KHSRP, ZNF205, LONP1, CLASRP, HCFC1, AP2A1, CAD, PRKCSH, CEP131, XAB2, ZNF512B, DIDO1, E2F4, TRAF7,
RAB35, GLI4, STX16-NPEPL1, TRPC4AP, MIB2, SMARCD1, TNPO2, PES1, C20orf204, GNL1, ADCY6, EEF2, LRP5, OGFR, TP53I13, GBF1, PRRC2B, TRIM11, TELO2, ENGASE, VAC14, WDTC1, EML3, SMCR8, FLNA,
SART1, FBXO41, SEC16A, CORO1B, EHBP1L1, RAB11FIP3, CCDC78, GOLGA2P7, PHB2, KLC2, MYO18A, ZNF282, PKD1, UBA1, NUTM2B, RAPGEF1, CARM1, NOL6, HTT, TMEM94, ZSWIM8, AP2A2, EDC4, ZFYVE27, SF3A2,
DAZAP1, DDX23, ATXN2L, GLYR1, KIFC3, AP1B1, ZNF865, RP11-1212A22.1, EWSR1, MAML1, KDM4B, ZFP41, MED24, ABCA2, SUPT5H, DUS3L, BCR, RBM15B, ZC3H3, CDC37, EIF3B, PRPF8, USP35, PNPLA6, CEP170B,
PLCB3, ATXN1L, SPINDOC, ABHD17A, POLR2A, YKT6, ARHGEF1, PDCD11, IRF2BP1, TP53TG5, ARHGEF2, ZNF609, MUS81, DAB2IP, MEGF8, POLR1A, SLC4A2, CENPB, AP3D1, CACTIN, FBRS, TEPSIN, PDPR, QSOX2, SUN2,
TSSK6, SREBF2, ZBTB45, ZNF496, RARA, HERC2, SBNO2, TMEM250, KMT2D, CLPTM1L, CPSF1, CNOT3, ZFTRAF1, CDK16, POLRMT, ZDHHC18, GANAB, PIAS4, RP11-958N24.1, ZNF787, MGAT4B, RANBP3, ZNF598, GMIP, PLXNA1

Transcription factor: ZNF646 (zinc finger protein 646)
